PD005097
Homo sapiens, Probes & Drugs

Targets (12):
- BLM (BLM RecQ like helicase): biochemical pActivity 4.6
- CDK2 (cyclin dependent kinase 2): biochemical pActivity 6.75
- DYRK1A (dual specificity tyrosine phosphorylation regulated kinase 1A): biochemical pActivity 5.71
- FFP: biochemical pActivity 4.1
- GSK3B (glycogen synthase kinase 3 beta): biochemical pActivity 6.6
- KMT2A (lysine methyltransferase 2A): biochemical pActivity 4.5
- MEN1 (menin 1): biochemical pActivity 4.5
- MEX-5: biochemical pActivity 4.83
- PDK1 (pyruvate dehydrogenase kinase 1): biochemical pActivity 4.17
- POLB (DNA polymerase beta): biochemical pActivity 4.4
- POS-1: biochemical pActivity 4.5
- TGR: biochemical pActivity 4.05
